Organism: Xenopus laevis
Source: Gene Ontology annotations
Aspect: molecular function
Evidence codes: IEA electronic annotation

Genes annotated directly (3):
- dhx38.S (DEAH-box helicase 38 S homeolog): enables, IEA
- dhx38.L (DEAH-box helicase 38 L homeolog): enables, IEA
- dhx16.S (DEAH-box helicase 16 S homeolog): enables, IEA

Further genes annotated to more specific terms (79):
- ddx49.L (DEAD-box helicase 49 L homeolog)
- dhx40.S (DEAH-box helicase 40 S homeolog)
- ddx23.S (DEAD-box helicase 23 S homeolog)
- ddx19b.S (DEAD-box helicase 19B S homeolog)
- dhx9.L (DEAH-box helicase 9 L homeolog)
- ddx47.L (DEAD-box helicase 47 L homeolog)
- dhx57.L (DEAH-box helicase 57 L homeolog)
- upf1.S (UPF1 regulator of nonsense transcripts homolog S homeolog)
- ddx6.L (DEAD-box helicase 6 L homeolog)
- ddx3x.S (DEAD-box helicase 3 X-linked S homeolog)
- ddx46.L (DEAD-box helicase 46 L homeolog)
- ddx42.L (DEAD-box helicase 42 L homeolog)
- ddx39a.L (DEAD-box helicase 39A L homeolog)
- ddx23.L (DEAD-box helicase 23 L homeolog)
- ddx52.S (DEAD-box helicase 52 S homeolog)
- ddx5.S (DEAD-box helicase 5 S homeolog)
- mov10l1.L (Mov10 like RNA helicase 1 L homeolog)
- ddx20.L (DEAD-box helicase 20 L homeolog)
- tdrd9.L (tudor domain containing 9 L homeolog)
- ddx6.S (DEAD-box helicase 6 S homeolog)
- ddx54.L (DEAD-box helicase 54 L homeolog)
- ddx1.L (DEAD/H-box helicase 1 L homeolog)
- dhx36.S (DEAH-box helicase 36 S homeolog)
- ddx18.L (DEAD-box helicase 18 L homeolog)
- ddx59.L (DEAD-box helicase 59 L homeolog)
- ddx4.L (DEAD-box helicase 4 L homeolog)
- ddx41.L (DEAD-box helicase 41 L homeolog)
- dhx36.L (DEAH-box helicase 36 L homeolog)
- ythdc2.L (YTH N6-methyladenosine RNA binding protein C2 L homeolog)
- aqr.L (aquarius intron-binding spliceosomal factor L homeolog)
- upf1.L (UPF1 regulator of nonsense transcripts homolog L homeolog)
- dhx32.L (DEAH-box helicase 32 (putative) L homeolog)
- ddx4.S (DEAD-box helicase 4 S homeolog)
- dhx9.S (DEAH-box helicase 9 S homeolog)
- ddx49.S (DEAD-box helicase 49 S homeolog)
- supv3l1.S (Suv3 like RNA helicase S homeolog)
- ddx21.L (DEAD-box helicase 21 L homeolog)
- ddx10.S (DEAD-box helicase 10 S homeolog)
- ddx42.S (DEAD-box helicase 42 S homeolog)
- snrnp200.S (small nuclear ribonucleoprotein, U5 200kDa subunit S homeolog)
- ddx54.S (DEAD-box helicase 54 S homeolog)
- ddx18.S (DEAD-box helicase 18 S homeolog)
- ddx31.L (DEAD-box helicase 31 L homeolog)
- ighmbp2.L (immunoglobulin mu DNA binding protein 2 L homeolog)
- ddx55.S (DEAD-box helicase 55 S homeolog)
- ddx28.L (DEAD-box helicase 28 L homeolog)
- ddx39a.S (DEAD-box helicase 39A S homeolog)
- mov10.L (Mov10 RNA helicase L homeolog)
- ddx43.L (DEAD-box helicase 43 L homeolog)
- ddx17.L (DEAD-box helicase 17 L homeolog)
- eif4a1.L (eukaryotic translation initiation factor 4A1 L homeolog)
- tdrd12.L (tudor domain containing 12 L homeolog)
- dhx30.L (DEAH-box helicase 30 L homeolog)
- XB5951253.L (provisional ortholog of Mov10 RISC complex RNA helicase L homeolog)
- ifih1.L (interferon induced, with helicase C domain 1 L homeolog)
- dhx35.S (DEAH-box helicase 35 S homeolog)
- dhx58.S (DEXH-box helicase 58 S homeolog)
- mtrex.S (Mtr4 exosome RNA helicase S homeolog)
- ddx3x.L (DEAD-box helicase 3 X-linked L homeolog)
- dhx58.L (DEXH-box helicase 58 L homeolog)
- ddx5.L (DEAD-box helicase 5 L homeolog)
- ddx21.S (DEAD-box helicase 21 S homeolog)
- ddx25.L (DEAD-box helicase 25 L homeolog)
- ddx24.L (DEAD-box helicase 24 L homeolog)
- dhx33.L (DEAH-box helicase 33 L homeolog)
- ddx39b.L (DEAD-box helicase 39B L homeolog)
- rigi.L (RNA sensor RIG-IL homeolog)
- ddx51.L (DEAD-box helicase 51 L homeolog)
- dhx15.S (DEAH-box helicase 15 S homeolog)
- ddx52.L (DEAD-box helicase 52 L homeolog)
- ddx56.L (DEAD-box helicase 56 L homeolog)
- ddx19b.L (DEAD-box helicase 19B L homeolog)
- ddx56.S (DEAD-box helicase 56 S homeolog)
- mtrex.L (Mtr4 exosome RNA helicase L homeolog)
- dhx30.S (DEAH-box helicase 30 S homeolog)
- eif4a2.L (eukaryotic translation initiation factor 4A2 L homeolog)
- eif4a1.S (eukaryotic translation initiation factor 4A1 S homeolog)
- dhx29.L (DEAH-box helicase 29 L homeolog)
- ddx27.L (DEAD-box helicase 27 L homeolog)

GO term: ATP-dependent activity, acting on RNA
Catalysis of the reaction: ATP + H2O = ADP + phosphate; this reaction requires the presence of RNA, and it drives another reaction.
Identifier: GO:0008186
Synonyms: ATPase activity, acting on RNA; ATPase, acting on RNA; RNA-dependent adenosinetriphosphatase activity; RNA-dependent ATPase activity
Parent terms: is a ATP-dependent activity
Child terms with annotated genes: RNA helicase activity (82); DNA/RNA helicase activity (3)
